nervous system process
Drosophila melanogaster, Gene Ontology annotations

An organ system process carried out by any of the organs or tissues of the neurological system.

Identifier: GO:0050877
Synonyms: neurological system process; neurophysiological process
Parent terms: is a system process
Child terms with annotated genes: sensory perception (442); transmission of nerve impulse (2); cognition (169); neuromuscular process (26); detection of mechanical stimulus involved in sensory perception of sound (3); chemical synaptic transmission, postsynaptic (22)
Aspect: biological process
Further genes annotated only to more specific terms: 635
Evidence codes: IBA biological aspect of ancestor; IEA electronic annotation; IEP expression pattern; IMP mutant phenotype

Genes annotated directly (7):
- Trpgamma (Transient receptor potential cation channel gamma): involved in, IEA
- trpl (transient receptor potential-like): involved in, IEA
- N (Notch): involved in, IMP PMID:11711879; IEA
- Tpi (Triose phosphate isomerase): involved in, IMP PMID:16980388
- lilli (lilliputian): involved in, IBA
- BaraC (Baramicin C): involved in, IEP PMID:35714143
- BaraB (Baramicin B): involved in, IEP PMID:35714143
